Organism: Homo sapiens
Source: Harmonizome dataset DepMap CRISPR Gene Dependency
Set type: cell line
Association: gene-cell line associations by sensitivity of cell line to gene knockdown
Measurement: relative cell proliferation

Genes (517):
SP140L NFIX RNF111 MYL12B HAS2 SLC37A3 DSC2 GLCCI1 KIF5B CXCR6 C15orf61 ZIK1 EXOC6B DIS3L2 SLC34A1 PCDHGB7 HECW2 CHST12 E2F7 OR51T1 RBMS1 PCDHA3 ING2 DSTYK MCOLN1
OR4D11 SCFD2 CERT1 C5orf52 DST KCNJ5 ZNF416 ART5 CCL18 ESPNL PRKCA RPS6KA3 USP2 PPP1R16B HDAC8 SUB1 TM4SF18 PRTG CCDC171 F9 ZNF587B ALPP KIF15 TMEM158 SLC35G2
UBALD1 APCDD1 CEACAM1 NAALADL2 ABCB6 MON1B IL11 MT3 ELOVL1 NHS CTAGE1 ZFP91 KRTAP1-5 SNX21 ARHGEF12 TMX3 GCFC2 NFIC RHOV PANX2 GABARAP NEMF ECT2L PDGFRA C1QTNF5
SCN2B HRC EBAG9 ZNF141 NR1H3 FBXO45 HP1BP3 CPXM1 RINL SFT2D2 LAYN DOCK7 TBCCD1 TMEM101 GOPC RNF41 DBNDD2 CHM CLINT1 ASIC2 GPT DNAH14 LBX2 UBALD2 LRCH3
TUBAL3 FNDC11 PIP4P1 SLC16A4 GPR153 ZNF92 ATP2C1 IDO1 PIGX LARP4 SEZ6L2 IGFBP6 TPM4 TRPC6 PPM1N TMTC2 CLMB SPACA9 SHC4 HPSE2 PRKAR2A NPVF ACTN1 TWIST2 OR8J1
ASB17 FAM219B DLG4 ALDH16A1 GAB1 MAT1A TK2 STOX1 SPAG16 APBA2 VIM CERCAM SPATA16 AP1G1 SYT3 RBM27 MZT2B BCORL1 MYF6 GAD1 SGO2 ABCF3 HOXC4 CREBL2 L3HYPDH
SEMG1 ULBP3 SLC31A2 ACTL7B PXMP2 TNRC18 CCDC50 MATCAP1 KRT25 SULF2 YBX2 FAM53B CASP7 CSRNP2 FCGR3B MAGI2 OR2L3 LARP1 NOVA2 AGAP1 XTBD1 TMEM200A SHOX2 SMYD4 DYNC1LI1
EBPL ZNF471 PRKAR1A TEX29 SPMIP6 BMPER CUTA APOF FOXC2 H1-6 MICU2 TXNDC8 TRIM9 NOMO1 TMPRSS9 EFCAB9 KCNMB1 ST3GAL4 TAPBP ADGRG4 GLYR1 TFF2 AGTRAP TRIM36 FKBP11
TIFA KALRN MEIOC TXLNB SMUG1 ZC3H14 EFNA2 NR3C2 RABGAP1L TMT1A HSP90AB1 TCEAL3 MB21D2 NCF1 H3C4 MS4A14 PBOV1 ZBED11 TMEM255B RNF144A RC3H1 MLLT11 NNAT USH2A KCNRG
NFXL1 CLCN2 EGLN1 EMP3 SGCE HESX1 GPR65 OR5M1 SLC17A1 INSYN2A CD300C CRACD ZBTB7A SLX4IP MIER1 LIPI CD300LG HES4 ADNP2 JUN CREB1 SFXN5 SLC25A4 ARPP21 MTA2
PAPPA FOXF2 MYL2 IMPA2 WBP1L AKAP12 B3GNT6 CPD UCN PRLHR GKN2 ZIC3 VRTN CDPF1 AP4E1 TRH ZMYM4 KPNA6 TBC1D13 DLGAP4 ADI1 VSIG2 PIWIL1 PSMD9 BPGM
SCN4A EFCAB14 CALCA MCCC1 HMX1 FGFBP3 DFFA ADGRF4 ARHGEF10 PLXNB2 STK3 SPAG6 ELK3 SESTD1 GRM7 GRIA2 TUT7 OR2M4 ZBTB40 TRIM5 OR5V1 CLDN5 UCHL3 FOXN2 RPL41
SORBS2 IGFL4 GSDMD GATM TRHDE MMD2 OR4A16 HSPB6 GOT1L1 DXO ZNF579 H2AC25 HBS1L OR10A2 SSUH2 NR1I2 NBEA TBX1 KRTAP4-9 SLC71A2 CACNA1F DZIP1L C1orf122 CERS2 ZNF468
FARP2 ITM2B IQCF3 ELFN1 ZDHHC3 PDE8A ZNF333 MFAP5 MEDAG C1QTNF1 LGALS13 DCAF4L1 USP17L10 SLCO1B1 POGLUT2 KDSR SYBU LOX H3C6 RTL6 STRA8 CCDC178 GFOD2 RAB14 FJX1
TOR1AIP1 BCKDHB EIF3L LPAR5 PRXL2C TPP2 PRXL2A KIF2C TMEM143 PXT1 KCNK10 ADAMTSL2 IMPACT ELMO2 PDK2 DNASE1L2 PRAMEF12 SMIM3 DSPP ATP1B4 ZDHHC1 LGALS1 MPG A2M MT1M
HRH3 TTYH1 EML6 ARMH3 PABIR1 KCNS1 MARK2 MAGOHB FURIN SLC9B2 RAD23B FGFR1 CILK1 SLFN12L DAPK1 CDCA4 OR5K3 KRTAP20-2 KLHL13 LIPN TJP2 CYP3A5 PCSK2 KLHL32 TMEM41A
SLC9C2 TOMM5 FAM111B APH1A INAFM1 CWC27 EIF5B SLC16A13 FAAP20 DKK2 GLIPR1L2 CYB5B CHIC2 PRKACG OR1I1 NSUN3 RANGRF TMA7 TASOR CNOT11 SPIRE2 ANXA1 UBE2Z TAB1 PI4KB
ANKRD9 RPS6KA6 BOK SCN9A LACRT CCN4 UBLCP1 C6orf62 SH3BP4 LRRC27 PTPN18 RANBP3L SORBS1 GRP PLEKHO2 TPH1 OR4P4 EXTL2 LRRC71 OR51Q1 TGM7 HSBP1 ZNF491 LDHAL6B ULK1
OR4C6 CEPT1 GIMAP6 GLI4 SPAM1 EFCAB11 TMEM178B C11orf24 KRT33B ZNF829 NIPBL ARHGEF18 DUSP2 FAM229A TMEM256 ERCC6L ZNF474 RMC1 TAS2R46 NRM WDR44 ZRANB2 SCARB1 SNX30 GRIK1
STK17B SEPHS1 NHLRC1 SDCCAG8 PCCB CAMK2D MTHFD1L GLI3 CD5 AMBP HMGXB3 PDLIM5 WRAP53 ARPC2 GTF2IRD1 FOXL2 HAS3 SP140 ELAVL1 CAV2 OR2T29 UBXN7 OR4N2 RIPK4 SLC7A3
TRNP1 PLXNA4 CCDC17 WDR27 TIPARP GABRD WASHC2A CAMTA1 HTRA3 MAP2K7 COL20A1 ESRRB RPRD2 WDFY2 OLIG2 MINDY2 FER1L6

Gene set: U118MG
Astrocytoma cell line (Cancer Dependency Map)
Link: https://depmap.org/portal/cell_line/ACH-000040
